DNA ligase IV deficiency
Homo sapiens, Rat Genome Database disease ontology annotations

A combined T cell and B cell immunodeficiency that has material basis in a mutation in the LIG4 gene, a DNA ligase, encoding a protein essential for V(D)J recombination and DNA double-strand break (DSB) repair through nonhomologous end joining (NHEJ). Patients present with immunodeficiency and developmental and growth delay.

Identifier: DOID:0060021
Synonyms: DNA Ligase IV Syndrome; LIG4-related disorder; LIG4-related disorders; LIG4 Syndrome
Parent terms: is a autosomal recessive disease; is a combined T cell and B cell immunodeficiency; is a Growth Disorders; is a Craniofacial Abnormalities
Evidence codes: EXP inferred from experiment; IAGP association of genotype and phenotype; ISO sequence orthology; ISS sequence or structural similarity

Genes annotated directly (1):
- LIG4 (DNA ligase 4): EXP from CTD; IAGP from ClinVar; IAGP from OMIM; 18 more
